Gene list: PPAN
Species: Homo sapiens
Database: Enrichr library BioPlex 2017
Set type: proteins that physically interact with the named protein or belong to its complex
Resource: http://bioplex.hms.harvard.edu/

Genes (72):
- BRIX1 (biogenesis of ribosomes BRX1)
- DDX24 (DEAD-box helicase 24)
- DDX27 (DEAD-box helicase 27)
- DDX54 (DEAD-box helicase 54)
- DDX56 (DEAD-box helicase 56)
- DHX30 (DExH-box helicase 30)
- DKC1 (dyskerin pseudouridine synthase 1)
- GLYR1 (glyoxylate reductase 1 homolog)
- GNL2 (G protein nucleolar 2)
- GNL3 (G protein nucleolar 3)
- GTPBP4 (GTP binding protein 4)
- GZF1 (GDNF inducible zinc finger protein 1)
- H1-2 (H1.2 linker histone, cluster member)
- IGF2BP3 (insulin like growth factor 2 mRNA binding protein 3)
- ISG20L2 (interferon stimulated exonuclease gene 20 like 2)
- KNOP1 (lysine rich nucleolar protein 1)
- KRR1 (KRR1 small subunit processome component)
- LARP1 (La ribonucleoprotein 1, translational regulator)
- MDM2 (MDM2 proto-oncogene)
- MOV10 (Mov10 RNA helicase)
- MRPL13 (mitochondrial ribosomal protein L13)
- MRPL3 (mitochondrial ribosomal protein L3)
- MRPS23 (mitochondrial ribosomal protein S23)
- MRPS31 (mitochondrial ribosomal protein S31)
- MRPS35 (mitochondrial ribosomal protein S35)
- NGRN (neugrin, neurite outgrowth associated)
- NMNAT1 (nicotinamide nucleotide adenylyltransferase 1)
- NOL10 (nucleolar protein 10)
- NUFIP1 (nuclear FMR1 interacting protein 1)
- NVL (nuclear VCP like)
- PAK1IP1 (PAK1 interacting protein 1)
- PPAN-P2RY11 (PPAN-P2RY11 readthrough)
- PPM1G (protein phosphatase, Mg2+/Mn2+ dependent 1G)
- PRDM10 (PR/SET domain 10)
- PUM3 (pumilio RNA binding family member 3)
- RB1 (RB transcriptional corepressor 1)
- REXO4 (RNA exonuclease 4)
- RPL26L1 (ribosomal protein L26 like 1)
- RPL3 (ribosomal protein L3)
- RPL37A (ribosomal protein L37a)
- RPS13 (ribosomal protein S13)
- RPS3A (ribosomal protein S3A)
- RRP15 (ribosomal RNA processing 15 homolog)
- RRP8 (ribosomal RNA processing 8)
- RRP9 (ribosomal RNA processing 9, U3 small nucleolar RNA binding protein)
- RSL24D1 (ribosomal L24 domain containing 1)
- SF3B1 (splicing factor 3b subunit 1)
- STAU1 (staufen double-stranded RNA binding protein 1)
- STAU2 (staufen double-stranded RNA binding protein 2)
- STRBP (spermatid perinuclear RNA binding protein)
- TARBP2 (TARBP2 subunit of RISC loading complex)
- TCF25 (TCF25 ribosome quality control complex subunit)
- TENT4B (terminal nucleotidyltransferase 4B)
- UBR5 (ubiquitin protein ligase E3 component n-recognin 5)
- UPF1 (UPF1 RNA helicase and ATPase)
- UTP25 (UTP25 small subunit processome component)
- YBX2 (Y-box binding protein 2)
- YBX3 (Y-box binding protein 3)
- ZBTB24 (zinc finger and BTB domain containing 24)
- ZCCHC7 (zinc finger CCHC-type containing 7)
- ZFP62 (ZFP62 zinc finger protein)
- ZNF16 (zinc finger protein 16)
- ZNF184 (zinc finger protein 184)
- ZNF22 (zinc finger protein 22)
- ZNF317 (zinc finger protein 317)
- ZNF354A (zinc finger protein 354A)
- ZNF496 (zinc finger protein 496)
- ZNF574 (zinc finger protein 574)
- ZNF644 (zinc finger protein 644)
- ZNF770 (zinc finger protein 770)
- ZNF771 (zinc finger protein 771)
- ZSCAN25 (zinc finger and SCAN domain containing 25)
